# lncRNA catabolic process

Organism: Xenopus laevis
Source: Gene Ontology annotations
Aspect: biological process
Evidence codes: IEA electronic annotation; ISS sequence or structural similarity

The chemical reactions and pathways resulting in the breakdown of lncRNAs, non-coding RNAs over 200 nucleotides in length.

Genes annotated directly (2):
- wdr82.S (WD repeat domain 82 S homeolog): acts upstream of or within, ISS; IEA
- wdr82.L (WD repeat domain 82 L homeolog): acts upstream of or within, ISS; IEA

Identifier: GO:0110064
Synonyms: lncRNA breakdown; lncRNA catabolism; lncRNA degradation
Parent terms: is a RNA catabolic process
